# Amex_160, allen brain

Organism: Homo sapiens
Source: Human Reference Atlas ASCT+B tables
Organ: allen brain
References: Siletti, Kimberly et al. 2022. "Transcriptomic diversity of cell types across the adult human brain." bioRxiv. https://doi.org/10.1101/2022.10.12.511898; https://doi.org/10.1101/2022.10.12.511898

Gene markers (4):
- MSC-AS1 (MSC antisense RNA 1)
- NPFFR2 (neuropeptide FF receptor 2)
- PLEKHG4B (pleckstrin homology and RhoGEF domain containing G4B)
- PTGER3 (prostaglandin E receptor 3)

Located in: amygdaloid complex
